# abnormal hepatic glucose production

Organism: Mus musculus
Source: Mouse Genome Informatics, Mammalian Phenotype annotations of single-gene genotypes

an anomaly in the production of glucose in the liver

Genes whose perturbation gives this phenotype (3):
- Lipe (lipase E, hormone sensitive type): Lipe<tm1Rze>/Lipe<tm1Rze> PMID:12865325
- Appl1 (adaptor protein, phosphotyrosine interaction, PH domain and leucine zipper containing 1): Appl1<Gt(RRS819)Byg>/Appl1<Gt(RRS819)Byg> PMID:24813896
- Slc22a1 (solute carrier family 22 (organic cation transporter), member 1): Slc22a1<tm1Kmgi>/Slc22a1<tm1Kmgi> PMID:17476361

Further genes annotated to more specific terms (12):
- Alkbh7 (alkB homolog 7)
- Baiap2l1 (BAI1-associated protein 2-like 1)
- C2cd5 (C2 calcium-dependent domain containing 5)
- Ccar2 (cell cycle activator and apoptosis regulator 2)
- Crtc2 (CREB regulated transcription coactivator 2)
- Dusp1 (dual specificity phosphatase 1)
- Foxa3 (forkhead box A3)
- Gls2 (glutaminase 2 (liver, mitochondrial))
- Nucb2 (nucleobindin 2)
- Or4m1 (olfactory receptor family 4 subfamily M member 1)
- Pygl (liver glycogen phosphorylase)
- Wdfy2 (WD repeat and FYVE domain containing 2)

Identifier: MP:0020101
Parent terms: is a abnormal glucose metabolism
Child terms with annotated genes: increased hepatic glucose production (6); decreased hepatic glucose production (6)
